Set: positive regulation of TOR signaling
Species: Homo sapiens
Database: Harmonizome dataset GO Biological Process Annotations 2025
Description: Any process that activates or increases the frequency, rate or extent of TOR signaling. (Gene Ontology, GO_0032008)
Link: http://amigo.geneontology.org/amigo/term/GO:0032008
Set type: biological process
Association: gene-biological process associations from curated gene annotations
Measurement: association by literature curation

Genes (74):
LARS1 SAMTOR RELN GPR137 LONP1 RICTOR PIK3CA AKT1 SRC PRMT1 EP300 CSNK1A1 GAS6 LAMTOR4 WDR24 TREM2 PIP4P1 NCKAP1L LIN28A MIOS GPR137C HDAC3 RHEB RBX1 RRAGA
RRAGD RPTOR CCL5 USP32 SEC13 OTUD5 SIK3 RNF167 SEH1L GPR155 WAC SRMS LAMTOR1 OGT FLCN XBP1 USP4 OTUB1 LAMTOR5 F3 FNIP2 CASTOR1 FNIP1 CLEC16A MAT2A
MLST8 SESN2 RRAGC USP9X PIH1D1 LAMTOR2 OTUD7B HTR6 GOLPH3 RPS6KB1 F7 LAMTOR3 RRAGB STAMBPL1 SLC38A9 WDR59 GPR137B SYK LEP SMCR8 KLHL22 CUL3 TBK1 FAM110A
